Organism: Macaca mulatta
Source: Gene Ontology annotations
Aspect: cellular component
Evidence codes: IBA biological aspect of ancestor; IEA electronic annotation

Genes annotated directly (1):
- MRPL20 (mitochondrial ribosomal protein L20): part of, IBA

Genes annotated directly: part of, IEA (18):
- A0A1D5QTI7
- A0A5F7ZXZ8
- ERGIC1 (endoplasmic reticulum-golgi intermediate compartment 1)
- F7HLU4
- LOC696134
- LOC698713
- MRPL1 (mitochondrial ribosomal protein L1)
- MRPL15 (mitochondrial ribosomal protein L15)
- MRPL22 (mitochondrial ribosomal protein L22)
- MRPL30 (mitochondrial ribosomal protein L30)
- MRPL32 (mitochondrial ribosomal protein L32)
- RPL10A (ribosomal protein L10a)
- RPL13A (ribosomal protein L13a)
- RPL17 (ribosomal protein L17)
- RPL26 (ribosomal protein L26)
- RPL26L1 (ribosomal protein L26 like 1)
- RPL27A (ribosomal protein L27a)
- RPL8 (ribosomal protein L8)

Further genes annotated to more specific terms (151):
LOC704510, RPL34, MRPL35, RPL3, A0A5F8A726, A0A5F7ZK49, LOC712987, RPL36AL, LOC114669857, MRPL44, A0A5F8A6F1, A0A5F8AKE5, F6SB08, MRPL51, MRPL43, RPL18A, A0A5F7ZRJ2, F7GX65, RPL35A, A0A1D5R394, MRPL9, F7D723, MRPL39, LOC713991, MRPL53,
A0A5F8AHB1, LOC709201, RPLP2, MRPL42, LOC719242, F7ELU1, A0A5F8ADS7, LOC711174, A0A5F8AAV9, F7GMK6, RPL18, A0A5F8A1R6, A0A5F7ZMM2, A0A5F8ABB8, LOC706496, LOC718640, RPL15, A0A5F7ZSJ7, F7HLL9, A0A5F7Z703, MRPL57, F7DZT6, A0A5F8AEM8, MRPL46, F6XUU3,
F7GU88, A0A5F7ZBU0, MRPL37, F7HDW5, A0A5F8AHF7, MRPL14, MRPL50, RPL19, RPL36, MRPL4, RPL23A, MRPS30, MRPL23, A0A5F8ACZ9, F7HF43, LOC717246, F6TYF1, RPL30, RPL10L, MRPL17, F7HPA0, MRPL49, F6Y2W7, MRPL16, RPL3L,
A0A1D5QKP7, MRPL10, F7GE93, UBA52, F7EK10, LOC720019, ZCCHC17, LOC700872, LOC710287, RPL14, LOC699375, RPL7, A0A5F8A401, MRPL55, RPL24, RPL7L1, RPL22, MRPL41, MRPL54, F6W0F3, LOC693573, RPL10, A0A5F7ZAE3, A0A1D5Q9Q2, RPL37A,
RPL7A, A0A5F8AR04, RPL23, RPL35, RPL13, MRPL40, LOC107000809, RPL5, MRPL28, A0A5F8A1K2, MRPL13, F7G7L4, A0A1D5QQN2, A0A5F7ZN65, A0A5F8AV28, A0A1D5QLL8, A0A5F8ACU3, MRPL47, MRPL36, MRPL11, RPL38, LOC703648, MRPS18A, A0A1D5R9V0, A0A5F8A6X4,
LOC707414, RPL9, RPL28, F7FBJ0, F6WSW4, A0A5F7Z8J8, A0A1D5QVT1, MRPL19, RPL4, MRPL21, MRPL34, RPL31, MRPL3, MRPL48, RPL6, A0A5F7Z8N6, F7HNN5, MRPL38, RPL27, RPL12, RPLP1, SCRN2, MRPL52, RPL32, A0A1D5Q6B6,
GADD45GIP1

GO term: large ribosomal subunit
The larger of the two subunits of a ribosome. Two sites on the ribosomal large subunit are involved in translation, namely the aminoacyl site (A site) and peptidyl site (P site).
Identifier: GO:0015934
Synonyms: ribosomal large subunit
Parent terms: is a ribosomal subunit
Child terms with annotated genes: organellar large ribosomal subunit (48); cytosolic large ribosomal subunit (119)
